Hippocampal malrotation
Homo sapiens, Human Phenotype Ontology gene annotations

Hippocampal malrotation, also termed incomplete inversion of the hippocampus or hippocampal malformation, is an increasingly recognized neuroimaging finding of undetermined clinical significance. It is characterized by features including (i) Round or pyramidal shape instead of ovoid shape; (ii) Medial position of the hippocampus on the hippocampal sulcus; (iii) The collateral sulcus is excessively deep or verticalized; (iv) Fimbria located medial to the hippocampus; (v) Small or displaced fornix; (vi) Enlarged temporal horn and empty choroid fissure; (vii) Thickened subiculum; (viii) Reduced upper horizontal portion of the parahippocampal gyrus.

Identifier: HP:0034396
Parent terms: is a Abnormal hippocampus morphology

Genes with this phenotype in their diseases (5):
- CRNKL1 (crooked neck pre-mRNA splicing factor 1): progressive microcephaly with simplified gyral pattern and cerebellar hypoplasia (OMIM:621436, 1/1)
- RAP1B (RAP1B, member of RAS oncogene family): thrombocytopenia 11 with multiple congenital anomalies and dysmorphic facies (OMIM:620654, 1/1)
- DNA2 (DNA replication helicase/nuclease 2): Rothmund-Thomson syndrome type 4 (OMIM:620819, 1/7)
- VAX1 (ventral anterior homeobox 1): microphthalmia, syndromic 11 (OMIM:614402, 1/1)
- FRYL (FRY like transcription coactivator): Pan-Chung-Bellen syndrome (OMIM:621049, 1/14)
